WP_MIR_TARGETED_GENES_IN_SQUAMOUS_CELL
Homo sapiens, MSigDB 2026.2.Hs, WikiPathways

miR targeted genes in squamous cell

Exact source: WP2006

Members (129):
FGF2, SLC4A10, ARF4, HMGA1, MAGT1, PICALM, ATRX, YWHAQ, MRPS33, COMMD9, BET1, ATP6V1F, PDCD4, POLR2C, UBE2J1, PRPF40A, PTMA, TGFBR2, ELOVL5, MET, TPM3, HOXA7, MIR34A, RAI14, PEDS1-UBE2V1,
ATP6V1C1, ANPEP, HMOX1, GYS1, MIR29C, TMED7, FNDC3A, TXNRD1, TMEM59, TPM1, PODXL, PNP, CBFB, SMAD1, MOV10, ARFIP1, NEDD4, RHEB, SEC23A, MIRLET7B, PWP1, SLC38A1, FBXW11, ADAR, MRPL20,
ADIPOR2, POM121, VEZT, TMED2, DNAJB1, CUL4B, NUCLEOLIN, LAMC1, SRPRB, SLC38A2, ATP2A2, PXDN, PISD, MRC2, CHMP2A, GALNT7, DHX57, GOLGA7, ACAA2, GALNT1, TUBA1A, HSD17B12, ANXA2, E2F3, CIAO2A,
SDCBP, TMED10, SH3BGRL3, IDH1, MIR20A, RARS1, AP3D1, THBS1, ATP6V0E1, ANP32B, SRSF9, TNFRSF10B, AP2A1, MAP3K8, MIR133A2, LAMTOR5, GNAI2, SLC12A2, RTN4, MIR155, POGLUT3, FNDC3B, PKM, PDLIM7, AKAP8,
SPCS3, ARCN1, SYNE2, MTPN, PPP1R7, RAB34, POLD2, NRP1, CTDSP1, MIR133A1, DHX40, CSDE1, GFPT1, SPTLC1, MPZL1, NF2, TMEM43, TBCA, FMNL2, HES1, VCAM1, SH3BP4, CPNE8, AXL, HNRNPM,
GAS2L1, SIGMAR1, TRAM1, P4HA2
